# distal tubule morphogenesis

Organism: Sus scrofa
Source: Gene Ontology annotations
Aspect: biological process
Evidence codes: IEA electronic annotation

The process in which the anatomical structures of a distal tubule are generated and organized. The distal tubule is a nephron tubule that begins at the macula densa and extends to the connecting tubule.

Genes annotated directly (1):
- WNK4 (WNK lysine deficient protein kinase 4): involved in, IEA

Further genes annotated to more specific terms (1):
PKD1

Identifier: GO:0072156
Parent terms: is a nephron tubule morphogenesis; part of distal tubule development
Child terms with annotated genes: metanephric distal tubule morphogenesis (1)
